# PMC4060771-170289.f1.pdf-369-PDPK1 PDPK1

Organism: Homo sapiens
Source: Enrichr library Rummagene kinases
Set type: gene sets mined from supplementary tables of open-access papers
Resource: https://rummagene.com/

Genes (51):
APPL2 BCAT1 C1S CCL18 CCL28 CCL3 CCL3L1 CCL3L3 CCNYL1 CCNYL2 CCNYL3 CNTN1 DES DNASE1L3 EBF1 EPPK1 FAM20A GGA3 HIP1 HIPK2 HLF HSD11B1 HTR2B IFRD2 KCNIP2
KEAP1 LRRC19 MIB1 MMP2 NAP1L4 NFIA NKX2-3 NUCLEOLIN OTUB1 PADI2 PDE6A PLA2G10 PMP22 PROK2 PTPRC RCAN2 RNASEK SLC38A1 SLC39A3 SRSF3 ST14 TNFAIP6 TRIM25 U2AF1 WIPF1
ZC3H7A

Study: PMC4060771
